Organism: Homo sapiens
Source: miEAA, miRTarBase mature

microRNAs (14):
hsa-miR-1-3p, hsa-miR-190a-3p, hsa-miR-297, hsa-miR-329-5p, hsa-miR-3924, hsa-miR-4464, hsa-miR-4643, hsa-miR-466, hsa-miR-4748, hsa-miR-4789-3p, hsa-miR-4789-5p, hsa-miR-5011-5p, hsa-miR-567, hsa-miR-6083

microRNA set: TMEM106C
